Organism: Mus musculus
Source: miEAA, GO Annotations indirect mature

microRNAs (22):
- mmu-let-7b-5p
- mmu-miR-1199-5p
- mmu-miR-129-1-3p
- mmu-miR-129-2-3p
- mmu-miR-129-5p
- mmu-miR-1306-5p
- mmu-miR-136-5p
- mmu-miR-17-5p
- mmu-miR-1896
- mmu-miR-19b-3p
- mmu-miR-202-5p
- mmu-miR-301b-3p
- mmu-miR-3064-5p
- mmu-miR-3085-3p
- mmu-miR-324-3p
- mmu-miR-329-3p
- mmu-miR-331-3p
- mmu-miR-3470a
- mmu-miR-362-3p
- mmu-miR-425-5p
- mmu-miR-467b-5p
- mmu-miR-712-5p

microRNA set: sodium:phosphate symporter activity (GO:0005436)
